Organism: Homo sapiens
Source: GenCC gene-disease validity submissions

Genes (2):
- NSMCE2 (NSE2 SUMO ligase component of SMC5/6 complex): supportive (autosomal recessive, Orphanet) PMID:25105364
- XRCC4 (X-ray repair cross complementing 4): supportive (autosomal recessive, Orphanet) PMID:25728776

Disease: microcephalic primordial dwarfism-insulin resistance syndrome
Identifier: MONDO:0018575
